# Beukes hip dysplasia

Organism: Rattus norvegicus
Source: Rat Genome Database disease ontology annotations
Evidence codes: ISO sequence orthology

An osteochondrodysplasia that is characterized by bilateral dysmorphism of the proximal femur resulting in severe progressive degenerative osteoarthritis of the hip joint in early adulthood that has material basis in heterozygous mutation in UFSP2 on chromosome 4q35.1.

Genes annotated directly (1):
- Ufsp2 (UFM1-specific peptidase 2): ISO from CTD; ISO from ClinVar; ISO from OMIM

Identifier: DOID:0111367
Synonyms: Beukes familial hip dysplasia; BFHD; BHD; Cilliers-Beighton syndrome; Hip Dysplasia, Beukes Type; premature degenerative osteoarthropathy of hip
Parent terms: is a autosomal dominant disease; is a osteochondrodysplasia; is a Congenital Hip Dislocation
